# V lineages variant WBPhenotype:0000827

Organism: Caenorhabditis elegans
Source: WormEnrichr library Phenotypes WormBase 2018
Set type: genes associated with a phenotype

Genes (9):
egl-20, mab-5, lit-1, wrm-1, apr-1, mab-3, pop-1, bar-1, rnt-1
